GO term: renal sodium excretion
Species: Rattus norvegicus
Database: Gene Ontology annotations
Description: The elimination of sodium ions from peritubular capillaries (or surrounding hemolymph in invertebrates) into the renal tubules to be incorporated subsequently into the urine.
Identifier: GO:0035812
Parent terms: is a renal tubular secretion; part of sodium ion homeostasis
Aspect: biological process
Evidence codes: IEA electronic annotation; ISO sequence orthology

Genes annotated directly (4):
- Atp6v1b1 (ATPase H+ transporting V1 subunit B1): acts upstream of or within, ISO
- Comt (catechol-O-methyltransferase): acts upstream of or within, ISO
- Ednrb (endothelin receptor type B): involved in, IEA; ISO
- Nr3c2 (nuclear receptor subfamily 3, group C, member 2): acts upstream of or within, ISO
